LYPLAL1
Homo sapiens, miEAA, NPInter mature

microRNAs (28):
hsa-miR-361-3p hsa-miR-495-3p hsa-miR-342-3p hsa-miR-30d-3p hsa-miR-34c-5p hsa-miR-16-1-3p hsa-miR-23c hsa-miR-3139 hsa-miR-103a-2-5p hsa-miR-590-3p hsa-miR-449a hsa-miR-15b-5p hsa-miR-5688 hsa-miR-409-5p hsa-miR-497-3p hsa-miR-195-3p hsa-miR-23b-3p hsa-miR-140-3p hsa-miR-23a-3p hsa-miR-30b-3p hsa-miR-503-3p hsa-miR-449b-3p hsa-miR-30e-3p hsa-miR-424-5p hsa-miR-708-3p
hsa-miR-34a-3p hsa-miR-613 hsa-miR-28-3p
